Relations of Homo sapiens NKD1 in curated interaction databases, through Pathway Commons

NKD1 interacts with AKT1 (BioGRID) [PMID 34941261]; APC (BioGRID) [PMID 36445120]; CYSRT1 (IntAct/BioGRID) [PMID 32296183]; DVL1 (BioGRID) [PMID 36445120]; DVL3 (IntAct/BioGRID/HPRD) [PMID 11274398, 32296183]; KRTAP10-1 (BioGRID) [PMID 32296183]; KRTAP10-6 (IntAct/BioGRID) [PMID 32296183]; KRTAP10-7 (IntAct/BioGRID) [PMID 32296183]; KRTAP10-8 (IntAct/BioGRID) [PMID 32296183]; KRTAP10-9 (IntAct/BioGRID) [PMID 32296183]; KRTAP12-3 (IntAct/BioGRID) [PMID 32296183]; KRTAP2-3 (BioGRID) [PMID 32296183]; KRTAP2-4 (IntAct/BioGRID) [PMID 32296183]; KRTAP5-9 (IntAct/BioGRID) [PMID 32296183]; KRTAP9-8 (IntAct/BioGRID) [PMID 32296183]; MDFI (IntAct/BioGRID) [PMID 32296183]; MORF4L1 (IntAct/BioGRID) [PMID 32296183]; PPP2CA (IntAct/DIP) [PMID 2849764, 15687260, 16567647]; PPP2R1A (IntAct/DIP) [PMID 2849764, 15687260, 16567647]; PPP2R3A (IntAct/DIP) [PMID 2849764, 15687260, 16567647]; RNF4 (BioGRID) [PMID 29180619]; VIRMA (BioGRID) [PMID 29507755]; ZRANB1 (BioGRID) [PMID 35944360].